# glucocorticoid deficiency 1

Organism: Rattus norvegicus
Source: Rat Genome Database disease ontology annotations
Evidence codes: ISO sequence orthology

A familial glucocorticoid deficiency that has material basis in homozygous or compound heterozygous mutation in the gene encoding melanocortin-2 receptor, which is also referred to as adrenocorticotropin receptor, on chromosome 18p11.

Genes annotated directly (3):
- Mc2r (melanocortin 2 receptor): ISO from CTD; ISO from OMIM; ISO from ClinVar PMID:10443676
- Mrap (melanocortin 2 receptor accessory protein): ISO from ClinVar
- Nnt (nicotinamide nucleotide transhydrogenase): ISO from CTD PMID:22634753

Identifier: DOID:0080621
Synonyms: ACTH resistance; adrenal unresponsiveness to ACTH; familial glucocorticoid deficiency 1; FGD1; GCCD1
Parent terms: is a autosomal recessive disease; is a familial glucocorticoid deficiency; is a steroid inherited metabolic disorder; is a Adrenal Insufficiency
